# VWA5A

Organism: Homo sapiens
Source: miEAA, miRTarBase mature

microRNAs (7):
hsa-miR-1291 hsa-miR-328-3p hsa-miR-5193 hsa-miR-660-3p hsa-miR-6761-3p hsa-miR-6775-3p hsa-miR-6851-3p
